onecut
Drosophila melanogaster, TFLink, small-scale evidence

Targets (2):
- Or19a (Odorant receptor 19a): electrophoretic mobility shift assay [REDfly]; PMID 20965965, 22427741
- Or7a (Odorant receptor 7a): electrophoretic mobility shift assay [REDfly]; PMID 20965965, 22427741
